Spliceosome
Homo sapiens, Harmonizome dataset CORUM Protein Complexes

Any of a series of ribonucleoprotein complexes that contain RNA and small nuclear ribonucleoproteins (snRNPs), and are formed sequentially during the splicing of a messenger RNA primary transcript to excise an intron. (Gene Ontology, GO_0005681)

Link: http://mips.helmholtz-muenchen.de/genre/proj/corum/complexdetails.html?id=351
Set type: protein complex
Association: protein-protein complex associations from curated complexes
Measurement: association by literature curation

Genes (142):
- ACIN1 (apoptotic chromatin condensation inducer 1)
- ALYREF (Aly/REF export factor)
- AQR (aquarius intron-binding spliceosomal factor)
- BCAS2 (BCAS2 pre-mRNA processing factor)
- BUD13 (BUD13 spliceosome associated protein)
- BUD31 (BUD31 spliceosome associated protein)
- CACTIN (cactin, spliceosome C complex subunit)
- CD2BP2 (CD2 cytoplasmic tail binding protein 2)
- CDC40 (cell division cycle 40)
- CDC5L (cell division cycle 5 like)
- CDK12 (cyclin dependent kinase 12)
- CFAP20 (cilia and flagella associated protein 20)
- CIRBP (cold inducible RNA binding protein)
- CPSF6 (cleavage and polyadenylation specific factor 6)
- CRNKL1 (crooked neck pre-mRNA splicing factor 1)
- CTNNBL1 (catenin beta like 1)
- CWC15 (CWC15 spliceosome associated protein)
- CWC22 (CWC22 spliceosome associated protein)
- DDX17 (DEAD-box helicase 17)
- DDX23 (DEAD-box helicase 23)
- DDX39B (DExD-box helicase 39B)
- DDX3X (DEAD-box helicase 3 X-linked)
- DDX41 (DEAD-box helicase 41)
- DDX46 (DEAD-box helicase 46)
- DDX5 (DEAD-box helicase 5)
- DHX15 (DEAH-box helicase 15)
- DHX16 (DEAH-box helicase 16)
- DHX38 (DEAH-box helicase 38)
- DHX8 (DEAH-box helicase 8)
- DHX9 (DExH-box helicase 9)
- DNAJC8 (DnaJ heat shock protein family (Hsp40) member C8)
- EFTUD2 (elongation factor Tu GTP binding domain containing 2)
- EIF4A3 (eukaryotic translation initiation factor 4A3)
- ESS2 (ess-2 spliceosome associated protein)
- HTATSF1 (HIV-1 Tat specific factor 1)
- IGF2BP3 (insulin like growth factor 2 mRNA binding protein 3)
- IK (IK cytokine)
- ISY1 (ISY1 spliceosome associated protein)
- LSM2 (LSM2 homolog, U6 small nuclear RNA and mRNA degradation associated)
- LSM3 (LSM3 homolog, U6 small nuclear RNA and mRNA degradation associated)
- LSM4 (LSM4 homolog, U6 small nuclear RNA and mRNA degradation associated)
- LSM6 (LSM6 homolog, U6 small nuclear RNA and mRNA degradation associated)
- LSM7 (LSM7 homolog, U6 small nuclear RNA and mRNA degradation associated)
- LUC7L3 (LUC7 like 3 pre-mRNA splicing factor)
- MAGOH (mago homolog, exon junction complex subunit)
- MFAP1 (microfibril associated protein 1)
- MOV10 (Mov10 RNA helicase)
- MTREX (Mtr4 exosome RNA helicase)
- NCBP1 (nuclear cap binding protein subunit 1)
- NCBP2 (nuclear cap binding protein subunit 2)
- NUDT21 (nudix hydrolase 21)
- PABPC1 (poly(A) binding protein cytoplasmic 1)
- PAXBP1 (PAX3 and PAX7 binding protein 1)
- PLRG1 (pleiotropic regulator 1)
- PPIE (peptidylprolyl isomerase E)
- PPIH (peptidylprolyl isomerase H)
- PPIL1 (peptidylprolyl isomerase like 1)
- PPIL2 (peptidylprolyl isomerase like 2)
- PPIL3 (peptidylprolyl isomerase like 3)
- PPM1G (protein phosphatase, Mg2+/Mn2+ dependent 1G)
- PPWD1 (peptidylprolyl isomerase domain and WD repeat containing 1)
- PRP4K (pre-mRNA processing factor kinase PRP4K)
- PRPF18 (pre-mRNA processing factor 18)
- PRPF19 (pre-mRNA processing factor 19)
- PRPF3 (pre-mRNA processing factor 3)
- PRPF31 (pre-mRNA processing factor 31)
- PRPF4 (pre-mRNA splicing tri-snRNP complex factor PRPF4)
- PRPF40A (pre-mRNA processing factor 40A)
- PRPF6 (pre-mRNA processing factor 6)
- PRPF8 (pre-mRNA processing factor 8)
- PUF60 (poly(U) binding splicing factor 60)
- RBM15 (RNA binding motif protein 15)
- RBM17 (RNA binding motif protein 17)
- RBM22 (RNA binding motif protein 22)
- RBM25 (RNA binding motif protein 25)
- RBM39 (RNA binding motif protein 39)
- RBM8A (RNA binding motif protein 8A)
- RNPS1 (RNA binding protein with serine rich domain 1)
- SART1 (spliceosome associated factor 1, recruiter of U4/U6.U5 tri-snRNP)
- SF1 (splicing factor 1)
- SF3A1 (splicing factor 3a subunit 1)
- SF3A2 (splicing factor 3a subunit 2)
- SF3A3 (splicing factor 3a subunit 3)
- SF3B1 (splicing factor 3b subunit 1)
- SF3B2 (splicing factor 3b subunit 2)
- SF3B3 (splicing factor 3b subunit 3)
- SF3B4 (splicing factor 3b subunit 4)
- SF3B6 (splicing factor 3b subunit 6)
- SLU7 (spliceosome associated SLU7)
- SMNDC1 (survival motor neuron domain containing 1)
- SMU1 (SMU1 DNA replication regulator and spliceosomal factor)
- SNRNP200 (small nuclear ribonucleoprotein U5 subunit 200)
- SNRNP27 (small nuclear ribonucleoprotein U4/U6.U5 subunit 27)
- SNRNP40 (small nuclear ribonucleoprotein U5 subunit 40)
- SNRNP70 (small nuclear ribonucleoprotein U1 subunit 70)
- SNRPA (small nuclear ribonucleoprotein polypeptide A)
- SNRPA1 (small nuclear ribonucleoprotein polypeptide A')
- SNRPB (small nuclear ribonucleoprotein polypeptides B and B1)
- SNRPB2 (small nuclear ribonucleoprotein polypeptide B2)
- SNRPC (small nuclear ribonucleoprotein polypeptide C)
- SNRPD1 (small nuclear ribonucleoprotein D1 polypeptide)
- SNRPD2 (small nuclear ribonucleoprotein D2 polypeptide)
- SNRPD3 (small nuclear ribonucleoprotein D3 polypeptide)
- SNRPE (small nuclear ribonucleoprotein polypeptide E)
- SNRPF (small nuclear ribonucleoprotein polypeptide F)
- SNRPG (small nuclear ribonucleoprotein polypeptide G)
- SNU13 (small nuclear ribonucleoprotein 13)
- SNW1 (SNW domain containing 1)
- SPEN (spen family transcriptional repressor)
- SRRM1 (serine and arginine repetitive matrix 1)
- SRRM2 (serine/arginine repetitive matrix 2)
- SRRT (serrate, RNA effector molecule)
- SRSF1 (serine and arginine rich splicing factor 1)
- SRSF11 (serine and arginine rich splicing factor 11)
- SRSF2 (serine and arginine rich splicing factor 2)
- SRSF3 (serine and arginine rich splicing factor 3)
- SRSF4 (serine and arginine rich splicing factor 4)
- SRSF5 (serine and arginine rich splicing factor 5)
- SRSF6 (serine and arginine rich splicing factor 6)
- SRSF7 (serine and arginine rich splicing factor 7)
- SRSF9 (serine and arginine rich splicing factor 9)
- SYF2 (SYF2 pre-mRNA splicing factor)
- TCERG1 (transcription elongation regulator 1)
- TFIP11 (tuftelin interacting protein 11)
- THOC1 (THO complex subunit 1)
- THOC2 (THO complex subunit 2)
- THOC3 (THO complex subunit 3)
- THOC5 (THO complex subunit 5)
- THOC6 (THO complex subunit 6)
- THOC7 (THO complex subunit 7)
- TRA2B (transformer 2 beta homolog)
- TRIR (telomerase RNA component interacting RNase)
- TXNL4A (thioredoxin like 4A)
- U2AF1 (U2 small nuclear RNA auxiliary factor 1)
- U2AF2 (U2 small nuclear RNA auxiliary factor 2)
- U2SURP (U2 snRNP associated SURP domain containing)
- USP39 (ubiquitin specific peptidase 39)
- VIRMA (vir like m6A methyltransferase associated)
- WBP11 (WW domain binding protein 11)
- WTAP (WT1 associated protein)
- XAB2 (XPA binding protein 2)
- ZNF207 (zinc finger protein 207)
